# glutamine biosynthesis

Organism: Homo sapiens
Source: HumanCyc, ConsensusPathDB

Genes (1):
- GLUL (glutamate-ammonia ligase)
